mitochondrial magnesium ion transmembrane transport (GO:0045016)
Homo sapiens, miEAA, GO Annotations indirect mature

microRNAs (26):
hsa-miR-150-3p, hsa-let-7a-5p, hsa-miR-6892-3p, hsa-miR-744-5p, hsa-miR-1184, hsa-miR-92a-3p, hsa-miR-6715b-3p, hsa-miR-1205, hsa-miR-3158-5p, hsa-miR-32-5p, hsa-miR-5197-5p, hsa-miR-544a, hsa-miR-5047, hsa-miR-4660, hsa-miR-20a-5p, hsa-miR-26b-3p, hsa-miR-607, hsa-miR-1301-3p, hsa-miR-98-5p, hsa-miR-2276-5p, hsa-miR-1263, hsa-miR-92b-3p, hsa-miR-642a-5p, hsa-miR-155-5p, hsa-miR-17-3p,
hsa-miR-10a-5p
